iModulon: Flagella iModulon
Species: Bradyrhizobium diazoefficiens USDA 110
Database: iModulonDB, dataset modulome
Regulator: Flagella
Function: Flagella synthesis
Category: Structural components
Method: independent component analysis of an RNA expression compendium
Expression variance explained: 4.14%

Member genes:
- bsl6845
- blr6846
- bll6862
- bll6863
- bll6875
- bll6865
- bll6857
- bsl6852
- bll6879
- bll6864
- bll6876
- bll6877
- bll6872
- bll6880
- bll6859
- bll6856
- bll6881
- bll6867
- bll6869
- bll6882
- blr6884
- blr6885
- bll6858
- bll6868
- bll6861
- bll6854
- bll6848
- bll6851
- bll6747
- bll6853
- bll6850
- bll6873
- bll6847
- blr6883
- bll6874
- bll6870
- bll6860
- bll6844
- bll6878
- blr4450
- bll6871
- blr5623
- bll6855
- blr6669
- blr1676
- bll6866
